GO term: sterol desaturase activity
Species: Canis lupus familiaris
Database: Gene Ontology annotations
Description: Catalysis of the introduction of a double bond into a sterol molecule.
Identifier: GO:0070704
Parent terms: is a oxidoreductase activity, acting on paired donors, with oxidation of a pair of donors resulting in the reduction of molecular oxygen to two molecules of water
Child terms with annotated genes: C-5 sterol desaturase activity (1); delta7-sterol 5(6)-desaturase activity (1)
Aspect: molecular function
Evidence codes: IEA electronic annotation

Genes annotated directly (1):
- SC5D (sterol-C5-desaturase): enables, IEA
